Organism: Candida tropicalis MYA-3404
Source: Gene Ontology annotations
Aspect: molecular function
Evidence codes: IEA electronic annotation

Genes annotated directly (1):
- SIT1 (siderophore transporter): enables, IEA

GO term: ferrichrome transmembrane transporter activity
Enables the directed movement of a ferrichrome from one side of a membrane to the other. Ferrichromes are any of a group of growth-promoting Fe(III) chelates formed by various genera of microfungi. They are homodetic cyclic hexapeptides made up of a tripeptide of glycine (or other small neutral amino acids) and a tripeptide of an N'acyl-N4-hydroxy-L-ornithine.
Identifier: GO:0042929
Parent terms: is a siderophore-iron transmembrane transporter activity
